# Lung v1-L1-Plasma

Organism: Homo sapiens
Source: Enrichr library Azimuth 2023
Set type: marker genes of a cell type
Resource: https://azimuth.hubmapconsortium.org/

Genes (9):
- SEC11C (SEC11 homolog C, signal peptidase complex subunit)
- HSP90B1 (heat shock protein 90 beta family member 1)
- PRDX4 (peroxiredoxin 4)
- POU2AF1 (POU class 2 homeobox associating factor 1)
- TNFRSF17 (TNF receptor superfamily member 17)
- MANF (mesencephalic astrocyte derived neurotrophic factor)
- DERL3 (derlin 3)
- SSR4 (signal sequence receptor subunit 4)
- XBP1 (X-box binding protein 1)
